Phenotype: protein/peptide distribution: abnormal (phleomycin)
Species: Saccharomyces cerevisiae S288C
Database: Saccharomyces Genome Database phenotype annotations
Parent terms: is a protein/peptide distribution: abnormal

Genes whose perturbation gives this phenotype (1):
- MSC1 (double-strand break repair enhancer MSC1): null, classical genetics, late M, reduction in the recruitment of Rad52p to DSB sites in late-M phase arrested cells (cdc15-2) treated PMID:39021806; null, classical genetics, late M, temporary increase in the both the number of RPA nuclear foci and number of cells with foci at DSB s PMID:39021806
